# regulation of receptor signaling pathway via JAK-STAT

Organism: Canis lupus familiaris
Source: Gene Ontology annotations
Aspect: biological process
Evidence codes: IBA biological aspect of ancestor; IEA electronic annotation; ISS sequence or structural similarity

Any process that modulates the frequency, rate or extent of receptor signaling via JAK-STAT.

Genes annotated directly (5):
- PIGU (phosphatidylinositol glycan anchor biosynthesis class U): involved in, IEA
- DOT1L (DOT1 like histone lysine methyltransferase): involved in, IEA
- MST1 (macrophage stimulating 1): involved in, IBA; IEA
- EGF (epidermal growth factor): involved in, IEA; ISS
- IFNAR1 (interferon alpha and beta receptor subunit 1): involved in, IEA

Further genes annotated to more specific terms (31):
CSF2RA, IL26, PTPN2, SOCS2, EP300, HGS, IL7R, LEP, GH1, IL10RB, ERBB4, LOC100686341, NF2, BCL3, PRL, CISH, NOTCH1, SOCS3, IL10, USP1, HES5, PTPRC, GHR, IL10RA, IL5,
PIAS2, CAMK2A, A0A8I3NLZ1, IL6, KIT, SH2B3

Identifier: GO:0046425
Parent terms: is a regulation of receptor signaling pathway via STAT
Regulates: regulates cell surface receptor signaling pathway via JAK-STAT
Child terms with annotated genes: negative regulation of receptor signaling pathway via JAK-STAT (11); positive regulation of receptor signaling pathway via JAK-STAT (20)
